Organism: Drosophila melanogaster
Source: FlyBase phenotype annotations (phenotypic class, or the anatomical structure affected)

Genes whose perturbation gives this phenotype (25):
- brk (brinker): brk<Δ3RCM> PMID:24086079
- elA (elbow A): elA<1> PMID:9175495
- droopy (droopy): droopy<1>
- rn (rotund): rn<Dipr> PMID:6801435; rn<3> PMID:6801435
- zfh2 (Zn finger homeodomain 2): zfh2<MS209> PMID:12591247
- hth (homothorax): hth<Meis1-P2> (somatic clone) PMID:10704395
- dpp (decapentaplegic): dpp<d8> PMID:8632795
- arm (armadillo): arm<BCD7> PMID:8162860; arm<8> PMID:8162860
- jing (jing): jing<unspecified> (somatic clone) PMID:16510782; jing<22F3> (somatic clone) PMID:16510782
- elB (elbow B): elB<4> PMID:9175495; elB<6> PMID:9175495
- en (engrailed): en<1>
- wg (wingless): wg<spd-fg> PMID:9187086; wg<spd-fg> PMID:8162860; wg<spd-fg> PMID:8674417
- Dr (Drop): Dr<Δ68> (dorsal, somatic clone) PMID:11546743
- Prl (Proxless): Prl<1>
- Alu (Alula): Alu<56c>
- HDAC1 (Histone deacetylase 1): HDAC1<303> PMID:10655219; HDAC1<04556> PMID:10655219
- ci (cubitus interruptus): ci<D> PMID:9832527
- Ubx (Ultrabithorax): Ubx<Cbx-1RM> PMID:3124114; Ubx<1:Cbx-1> PMID:10545463
- ara (araucan): ara<DFM3> PMID:8620542; ara<DFM1> PMID:8620542
- mirr (mirror): mirr<g14> PMID:9477320; mirr<Sai1> PMID:9477320; mirr<P1> (maternal effect) PMID:9136934; 5 more
- D (Dichaete): D<g152> PMID:10852492; D<10> PMID:10852492; D<1rv30>; 4 more
- Sox15 (Sox box protein 15): Sox15<KG09145> PMID:19176582
- Psc (Posterior sex combs): Psc<1433> PMID:7635282; Psc<epb> PMID:7635282; Psc<e22> PMID:7635282; 3 more
- vg (vestigial): vg<W>
- Bx (Beadex): Bx<1> (dorsal) PMID:9744867

Phenotype: alar lobe
A small lobe at the posterior base of the wing (Ferris, 1950; Bryant, 1975). It has extremely long marginal hairs (Bryant, 1975).
Identifier: FBbt:00004747
Parent terms: is a multicellular structure; part of wing hinge
